GO term: thyrotropin-releasing hormone receptor activity
Species: Mus musculus
Database: Gene Ontology annotations
Description: Combining with thyrotropin-releasing hormone to initiate a change in cell activity.
Identifier: GO:0004997
Parent terms: is a G protein-coupled receptor activity
Aspect: molecular function
Evidence codes: IBA biological aspect of ancestor; IEA electronic annotation; ISO sequence orthology

Genes annotated directly (2):
- Trhr2 (thyrotropin releasing hormone receptor 2): enables, IEA; ISO
- Trhr (thyrotropin releasing hormone receptor): enables, IEA; IBA; ISO
